ocular hypertension
Homo sapiens, Alliance of Genome Resources disease annotations

An eye disease that is characterized by elevated intraocular pressure in the absence of optic nerve damage or visual field loss.

Identifier: DOID:9282
Synonyms: ocular hypertensions; Suspect Glaucoma; suspect glaucomas
Parent terms: is a eye disease
Child terms with annotated genes: glaucoma (130)
Evidence codes: IAGP association of genotype and phenotype; IDA direct assay; IEA electronic annotation; IEP expression pattern; IMP mutant phenotype

Associated genes (19):
- FAS (Fas cell surface death receptor): marker via orthology, IEA based on Fas (Rno)
- C3 (complement C3): marker, IEP PMID:16677633 | marker via orthology, IEA based on C3 (Rno)
- TPI1 (triosephosphate isomerase 1): marker via orthology, IEA based on Tpi1 (Rno)
- OPA1 (OPA1 mitochondrial dynamin like GTPase): marker via orthology, IEA based on Opa1 (Rno)
- C1QB (complement C1q B chain): marker, IEP PMID:16677633 | marker via orthology, IEA based on C1qb (Rno)
- ACSM3 (acyl-CoA synthetase medium chain family member 3): marker via orthology, IEA based on Acsm3 (Rno)
- MMP9 (matrix metallopeptidase 9): marker via orthology, IEA based on Mmp9 (Rno)
- BCL2L1 (BCL2 like 1): marker via orthology, IEA based on Bcl2l1 (Rno)
- CDKN1A (cyclin dependent kinase inhibitor 1A): implicated, IDA PMID:14985792
- CRYBA1 (crystallin beta A1): marker via orthology, IEA based on Cryba1 (Rno)
- SMO (smoothened, frizzled class receptor): marker via orthology, IEA based on Smo (Rno)
- APOA1 (apolipoprotein A1): marker via orthology, IEA based on Apoa1 (Rno)
- SHH (sonic hedgehog signaling molecule): marker via orthology, IEA based on Shh (Rno)
- GLI1 (GLI family zinc finger 1): marker via orthology, IEA based on Gli1 (Rno)
- MMP1 (matrix metallopeptidase 1): implicated, IMP PMID:20089869
- MYOC (myocilin): marker via orthology, IEA based on Myoc (Rno) | implicated, IAGP PMID:20107173
- SOD1 (superoxide dismutase 1): marker via orthology, IEA based on Sod1 (Rno)
- MMP2 (matrix metallopeptidase 2): marker via orthology, IEA based on Mmp2 (Rno)
- CRYAA (crystallin alpha A): marker via orthology, IEA based on Cryaa (Rno)

Further genes annotated to more specific terms (123):
- ACE2 (angiotensin converting enzyme 2)
- ACVR1 (activin A receptor type 1)
- ADIPOQ (adiponectin, C1Q and collagen domain containing)
- ADRB1 (adrenoceptor beta 1)
- ADRB2 (adrenoceptor beta 2)
- AFAP1 (actin filament associated protein 1)
- AGO2 (argonaute RISC catalytic component 2)
- ANAPC2 (anaphase promoting complex subunit 2)
- ANXA3 (annexin A3)
- APOA4 (apolipoprotein A4)
- APOC3 (apolipoprotein C3)
- APOE (apolipoprotein E)
- ASB10 (ankyrin repeat and SOCS box containing 10)
- ATF2 (activating transcription factor 2)
- BAD (BCL2 associated agonist of cell death)
- BAX (BCL2 associated X, apoptosis regulator)
- BCL2 (BCL2 apoptosis regulator)
- BDNF (brain derived neurotrophic factor)
- BECN1 (beclin 1)
- BEX3 (brain expressed X-linked 3)
- CAT (catalase)
- CAV1 (caveolin 1)
- CAV2 (caveolin 2)
- CCND2 (cyclin D2)
- CCR5 (C-C motif chemokine receptor 5)
- CDK7 (cyclin dependent kinase 7)
- CDKN1B (cyclin dependent kinase inhibitor 1B)
- CDKN2B (cyclin dependent kinase inhibitor 2B)
- CFH (complement factor H)
- CLU (clusterin)
- CNTF (ciliary neurotrophic factor)
- COL18A1 (collagen type XVIII alpha 1 chain)
- COL6A3 (collagen type VI alpha 3 chain)
- CRP (C-reactive protein)
- CYP1B1 (cytochrome P450 family 1 subfamily B member 1)
- EDN1 (endothelin 1)
- EEF2 (eukaryotic translation elongation factor 2)
- EFEMP1 (EGF-like fibulin extracellular matrix protein 1)
- ELN (elastin)
- EPO (erythropoietin)
- EPOR (erythropoietin receptor)
- ESR2 (estrogen receptor 2)
- FBN1 (fibrillin 1)
- FOXC1 (forkhead box C1)
- FOXD3 (forkhead box D3)
- GEM (GTP binding protein overexpressed in skeletal muscle)
- GLUL (glutamate-ammonia ligase)
- GMDS (GDP-mannose 4,6-dehydratase)
- GPNMB (glycoprotein nmb)
- GSTM1 (glutathione S-transferase mu 1)
- GSTT1 (glutathione S-transferase theta 1)
- GUCY1A1 (guanylate cyclase 1 soluble subunit alpha 1)
- HDAC1 (histone deacetylase 1)
- HEPH (hephaestin)
- HGF (hepatocyte growth factor)
- HLA-DQB1 (major histocompatibility complex, class II, DQ beta 1)
- HLA-DRB1 (major histocompatibility complex, class II, DR beta 1)
- HNF4A (hepatocyte nuclear factor 4 alpha)
- HSPD1 (heat shock protein family D (Hsp60) member 1)
- ID1 (inhibitor of DNA binding 1)
- IL10 (interleukin 10)
- IL2 (interleukin 2)
- IL6 (interleukin 6)
- JUN (Jun proto-oncogene, AP-1 transcription factor subunit)
- LAMB2 (laminin subunit beta 2)
- LGR4 (leucine rich repeat containing G protein-coupled receptor 4)
- LINGO1 (leucine rich repeat and Ig domain containing 1)
- LOXL1 (lysyl oxidase like 1)
- LRP2 (LDL receptor related protein 2)
- LTBP2 (latent transforming growth factor beta binding protein 2)
- LYST (lysosomal trafficking regulator)
- MAP1LC3A (microtubule associated protein 1 light chain 3 alpha)
- MAS1 (MAS1 proto-oncogene, G protein-coupled receptor)
- MBL2 (mannose binding lectin 2)
- MEIS2 (Meis homeobox 2)
- METTL23 (methyltransferase 23, arginine)
- MIR145 (microRNA 145)
- MIR200C (microRNA 200c)
- MTHFR (methylenetetrahydrofolate reductase)
- MUC5AC (mucin 5AC, oligomeric mucus/gel-forming)
- MYRF (myelin regulatory factor)
- NEFH (neurofilament heavy chain)
- NGF (nerve growth factor)
- NGFR (nerve growth factor receptor)
- NMNAT3 (nicotinamide nucleotide adenylyltransferase 3)
- NOS3 (nitric oxide synthase 3)
- NTF4 (neurotrophin 4)
- NTM (neurotrimin)
- NTRK1 (neurotrophic receptor tyrosine kinase 1)
- NTRK2 (neurotrophic receptor tyrosine kinase 2)
- OGG1 (8-oxoguanine DNA glycosylase)
- OPTN (optineurin)
- PAX6 (paired box 6)
- PBX1 (PBX homeobox 1)
- PITX2 (paired like homeodomain 2)
- PON1 (paraoxonase 1)
- PRSS56 (serine protease 56)
- PTGS1 (prostaglandin-endoperoxide synthase 1)
- PTPN11 (protein tyrosine phosphatase non-receptor type 11)
- RFTN1 (raftlin, lipid raft linker 1)
- SBF2 (SET binding factor 2)
- SELENBP1 (selenium binding protein 1)
- SERPINE1 (serpin family E member 1)
- SH3PXD2B (SH3 and PX domains 2B)
- SLC1A1 (solute carrier family 1 member 1)
- SLC1A3 (solute carrier family 1 member 3)
- SLC4A4 (solute carrier family 4 member 4)
- SNCG (synuclein gamma)
- SOD2 (superoxide dismutase 2)
- SQSTM1 (sequestosome 1)
- STRA6 (signaling receptor and transporter of retinol STRA6)
- TAP1 (transporter 1, ATP binding cassette subfamily B member)
- TEK (TEK receptor tyrosine kinase)
- TFAP2B (transcription factor AP-2 beta)
- THBS1 (thrombospondin 1)
- TLR4 (toll like receptor 4)
- TNF (tumor necrosis factor)
- TP53 (tumor protein p53)
- TXN (thioredoxin)
- TXNIP (thioredoxin interacting protein)
- TYR (tyrosinase)
- VEGFA (vascular endothelial growth factor A)
- WDR36 (WD repeat domain 36)
